Organism: Homo sapiens
Source: miEAA, GO Annotations indirect mature

microRNAs (35):
- hsa-let-7e-5p
- hsa-miR-122-5p
- hsa-miR-128-3p
- hsa-miR-193a-3p
- hsa-miR-193b-3p
- hsa-miR-1976
- hsa-miR-19a-3p
- hsa-miR-19b-3p
- hsa-miR-299-3p
- hsa-miR-3120-3p
- hsa-miR-335-5p
- hsa-miR-34a-5p
- hsa-miR-3690
- hsa-miR-371a-5p
- hsa-miR-3909
- hsa-miR-4254
- hsa-miR-4279
- hsa-miR-4519
- hsa-miR-4530
- hsa-miR-4695-5p
- hsa-miR-4722-5p
- hsa-miR-5008-5p
- hsa-miR-502-5p
- hsa-miR-5088-3p
- hsa-miR-6072
- hsa-miR-6081
- hsa-miR-6165
- hsa-miR-6851-3p
- hsa-miR-6852-3p
- hsa-miR-6884-3p
- hsa-miR-6886-3p
- hsa-miR-6891-3p
- hsa-miR-892b
- hsa-miR-96-3p
- hsa-miR-98-5p

microRNA set: tumor necrosis factor binding (GO:0043120)
